Gene set: Uremia
Species: Homo sapiens
Database: Harmonizome dataset CTD Gene-Disease Associations
Link: http://ctdbase.org/detail.go?type=disease&acc=MESH:D014511
Set type: disease
Association: gene-disease associations by manual literature curation
Measurement: association by literature curation

Genes (274):
KDR, RUNX2, TGFBR1, SPP1, TGFB1, BMP2, VCAM1, FLT1, NOS3, SGK1, TNFRSF11B, ICAM1, SPARC, MGP, VDR, PTH, BCL2, BAX, IL1B, CASP3, HMOX1, CAT, DDIT3, TNF, CASP8,
BCL2L1, CCL2, VEGFA, RELA, IL6, NFKB1, SERPINE1, EGR1, FAS, NOS2, EDN1, CLU, CXCL1, FASLG, AQP2, SOD2, GADD45A, HSPA5, AKT1, CASP9, CDKN1A, REN, FOS, CASP6, SOD1,
THBS1, IL10, NPPB, PPARA, AGT, NPPA, TIMP1, TP53, GSR, MGMT, ABCC2, TIMP2, PTGS1, GSTM1, MYC, JUN, GSTP1, SLC12A1, CALR, PARP1, IGF1, MKI67, EPO, NFE2L2, ANXA5,
ABCC3, PTGS2, IFNG, XIAP, NFKBIA, MDM2, CDH1, HSPA1A, COL1A1, CITED2, NRP1, HSPE1, IL1A, SLC22A8, CASP12, SLC22A6, HSPD1, MPO, BIRC3, ABCC1, KLF6, CREBBP, HSPA9, ATP2A2, GDF15,
G6PD, KNG1, VIM, APOB, BIRC2, MCL1, CEBPB, MAPK1, TXNIP, CCNB2, CHEK2, EDNRB, HSPA1B, TGFB2, SLC20A1, F3, XBP1, PTH1R, APP, STK39, PCNA, CHEK1, BTG2, EGF, HIF1A,
STAT3, SLC22A5, CD44, ATP1A1, UCP2, FN1, ATF3, BTG1, KLF4, BCL2L2, CASP1, UBE2C, ABCC4, NOS1, CCL5, AURKB, ALB, ADRB2, MAPK3, MTR, PPARG, BDKRB1, SLC2A2, LEP, NGF,
S100A9, CCN2, TOP2A, CD40, AGTR2, CDKN1B, TTK, MYH6, CYBA, NFKBIZ, GLS, ALDH1A1, BCL2L11, ABCG2, SLC9A3, CYCS, TNFSF10, HSPB1, PDIA4, NPY, STIP1, MAP3K12, IL1RN, CXCL10, SMAD7,
BAK1, FADS1, BNIP3L, NTF3, BDKRB2, MAPK9, PTHLH, CCL3, BCL2A1, IL2, POLM, COL4A1, IGFBP1, SAT1, SLC15A2, PZP, CDK2, ATM, VDAC1, PPM1A, IL12B, CD14, CYP1A2, PMAIP1, CSF2,
TOMM20, PDCD5, DCN, MMP3, MYH7, CYP1A1, TFAP2A, RUNX3, GHR, CDC25B, MXI1, PLAU, SMAD2, EGFR, IL4, MMP2, TYMS, HRK, GSK3B, IFRD1, CTNNB1, PRDX6, NME2, MAPK8, FOXQ1,
TNFRSF1A, GPR176, EPOR, RAMP1, CASP7, TPD52L1, NPHS1, TMSB4X, ZFP36L2, CASP4, ANKRD1, ATP1A2, HSPA8, ABCB4, ALAD, LAMB3, ELF3, BTG3, CCND1, SLC3A2, EGR2, TJP1, BAD, KCNQ4, SRM,
G6PC1, DONSON, CKAP2, TLR4, APOE, EDNRA, CLIC4, STAT1, GJA1, PPARD, LGALS3, CCNB1, ATG3, CASP2, TGFBR2, TFRC, RBM17, NT5C2, USP36, TNFAIP3, MVP, SLC25A4, CA2, SYNCRIP
